GO term: regulation of peroxisome organization
Species: Gallus gallus
Database: Gene Ontology annotations
Description: Any process that modulates the frequency, rate or extent of peroxisome organization.
Identifier: GO:1900063
Synonyms: regulation of peroxisome organisation
Parent terms: is a regulation of organelle organization
Regulates: regulates peroxisome organization
Aspect: biological process
Evidence codes: IEA electronic annotation

Genes annotated directly (2):
- DFNB59 (deafness, autosomal recessive 59): involved in, IEA
- DNM1L (dynamin 1 like): involved in, IEA
